# MP_ABNORMAL_EMBRYONIC_CLOACA_MORPHOLOGY

Organism: Mus musculus
Source: MSigDB 2026.2.Mm, Mammalian Phenotype Ontology

any structural anomaly of the endoderm-lined chamber that develops as pouch-like dilation of the caudal end of the hindgut and receives the allantois ventrally and two mesonephric ducts laterally; caudally it ends blindly at the cloacal membrane formed by the union of proctodeal (anal pit) ectoderm and cloacal endoderm, with no intervening mesoderm

Members (7):
- Efnb2 (ephrin B2)
- Nog (noggin)
- Wdpcp (WD repeat containing planar cell polarity effector)
- Trp63 (transformation related protein 63)
- Cyp26a1 (cytochrome P450, family 26, subfamily a, polypeptide 1)
- Fgf10 (fibroblast growth factor 10)
- Dact1 (dishevelled-binding antagonist of beta-catenin 1)

Exact source: MP:0010115
